CTCF (CCCTC-binding factor) (part 17 of 18)
Homo sapiens, GTRD 20.06

Method: at least one ChIP-seq meta-cluster of the factor in the promoter, -1000 to +100 bp from the transcription start site

Bound genes, continued:
SCARB1, SCARB2, SCARF1, SCARF2, SCARNA10, SCARNA11, SCARNA12, SCARNA13, SCARNA15, SCARNA16, SCARNA17, SCARNA18B, SCARNA2, SCARNA20, SCARNA21, SCARNA23, SCARNA3, SCARNA4, SCARNA6, SCARNA7, SCART1, SCAT1, SCAT2, SCAT8, SCCPDH,
SCD, SCD5, SCDAL, SCEL, SCFD1, SCFD2, SCG2, SCG3, SCG5, SCG5-AS1, SCGB1A1, SCGB1C1, SCGB1C2, SCGB1D1, SCGB1D2, SCGB2A1, SCGB2A2, SCGB2B2, SCGB3A1, SCGB3A2, SCGN, SCHIP1, SCHLAP1, SCIMP, SCIN,
SCIRT, SCLT1, SCLY, SCMH1, SCMH1-DT, SCML1, SCML2, SCML4, SCN10A, SCN11A, SCN1A, SCN1B, SCN2A, SCN2B, SCN3A, SCN3B, SCN4A, SCN4B, SCN5A, SCN7A, SCN8A, SCN9A, SCNN1A, SCNN1B, SCNN1D,
SCNN1G, SCO1, SCO2, SCOC, SCP2, SCP2D1, SCPEP1, SCPPPQ1, SCRG1, SCRIB, SCRN1, SCRN2, SCRN3, SCRT1, SCRT2, SCTR, SCTR-AS1, SCUBE1, SCUBE1-AS1, SCUBE1-AS2, SCUBE2, SCUBE3, SCX, SCYL1, SCYL2,
SCYL2P1, SCYL3, SDAD1, SDAD1-AS1, SDAD1P1, SDAD1P3, SDC1, SDC2, SDC3, SDC4, SDCBP, SDCBP2, SDCBP2-AS1, SDCBP2P1, SDCBPP1, SDCCAG8, SDE2, SDF2, SDF2L1, SDF4, SDHA, SDHAF1, SDHAF2, SDHAF3, SDHAF4,
SDHAP1, SDHAP2, SDHAP3, SDHAP4, SDHB, SDHC, SDHD, SDK1, SDK1-AS1, SDK2, SDK2-AS1, SDR16C5, SDR39U1, SDR42E1, SDR42E1P5, SDR42E2, SDR9C7, SDS, SDSL, SEBOX, SEC11A, SEC11C, SEC13, SEC14L1, SEC14L2,
SEC14L3, SEC14L4, SEC14L5, SEC14L6, SEC16A, SEC1P, SEC22A, SEC22B, SEC22C, SEC23A, SEC23A-AS1, SEC23B, SEC23IP, SEC24A, SEC24B, SEC24B-AS1, SEC24C, SEC24D, SEC31A, SEC31B, SEC61A1, SEC61A2, SEC61B, SEC61G, SEC61G-DT,
SEC62, SEC63, SECISBP2, SECISBP2L, SECTM1, SEH1L, SEL1L, SEL1L2, SEL1L3, SELE, SELENBP1, SELENOF, SELENOH, SELENOI, SELENOK, SELENOM, SELENON, SELENOO, SELENOOLP, SELENOP, SELENOS, SELENOT, SELENOTP2, SELENOV, SELENOW,
SELL, SELP, SELPLG, SEM1, SEMA3A, SEMA3B, SEMA3C, SEMA3D, SEMA3E, SEMA3F, SEMA3F-AS1, SEMA3G, SEMA4A, SEMA4B, SEMA4C, SEMA4D, SEMA4F, SEMA4G, SEMA5A, SEMA5A-AS1, SEMA5B, SEMA6A, SEMA6A-AS1, SEMA6A-AS2, SEMA6B,
SEMA6C, SEMA6D, SEMA7A, SEMG2, SENCR, SENP1, SENP2, SENP3, SENP5, SENP6, SENP7, SENP8, SEPHS1, SEPHS1P6, SEPSECS, SEPTIN1, SEPTIN10, SEPTIN11, SEPTIN12, SEPTIN14, SEPTIN2, SEPTIN2P1, SEPTIN3, SEPTIN4, SEPTIN4-AS1,
SEPTIN5, SEPTIN6, SEPTIN7, SEPTIN7-DT, SEPTIN7P1, SEPTIN7P10, SEPTIN7P11, SEPTIN7P12, SEPTIN7P13, SEPTIN7P2, SEPTIN7P3, SEPTIN7P6, SEPTIN7P8, SEPTIN7P9, SEPTIN8, SEPTIN9, SEPTIN9-DT, SERAC1, SERBP1, SERF2, SERGEF, SERHL, SERHL2, SERINC1, SERINC2,
SERINC3, SERINC4, SERINC5, SERP1, SERP2, SERPINA1, SERPINA10, SERPINA11, SERPINA12, SERPINA2, SERPINA3, SERPINA4, SERPINA5, SERPINA6, SERPINA7, SERPINA9, SERPINB1, SERPINB10, SERPINB11, SERPINB12, SERPINB13, SERPINB2, SERPINB4, SERPINB5, SERPINB6,
SERPINB7, SERPINB8, SERPINB9, SERPINC1, SERPIND1, SERPINE1, SERPINE2, SERPINE3, SERPINF1, SERPINF2, SERPING1, SERPINH1, SERPINI1, SERPINI2, SERTAD1, SERTAD2, SERTAD3, SERTAD3-AS1, SERTAD4, SERTM1, SERTM2, SESN1, SESN2, SESN3, SESTD1,
SET, SETBP1, SETBP1-DT, SETD1A, SETD1B, SETD2, SETD3, SETD4, SETD5, SETD6, SETD9, SETDB1, SETDB2, SETMAR, SETP6, SETSIP, SETX, SEZ6, SEZ6L, SEZ6L2, SF1, SF3A1, SF3A2, SF3A3, SF3B1,
SF3B2, SF3B3, SF3B4, SF3B4P1, SF3B5, SF3B6, SFI1, SFMBT1, SFMBT2, SFN, SFPQ, SFPQP1, SFR1, SFRP1, SFRP2, SFRP4, SFRP5, SFSWAP, SFT2D1, SFT2D2, SFT2D3, SFTA1P, SFTA2, SFTA3, SFTPA1,
SFTPA2, SFTPB, SFTPC, SFTPD, SFXN1, SFXN2, SFXN3, SFXN4, SFXN4P1, SFXN5, SGCA, SGCB, SGCD, SGCE, SGCG, SGCZ, SGF29, SGIP1, SGK1, SGK2, SGK3, SGMS1, SGMS2, SGO1, SGO2,
SGPL1, SGPP1, SGPP2, SGSH, SGSM1, SGSM2, SGSM3, SGTA, SGTB, SH2B1, SH2B2, SH2B3, SH2D1A, SH2D1B, SH2D2A, SH2D3A, SH2D3C, SH2D4A, SH2D4B, SH2D5, SH2D6, SH2D7, SH3BGR, SH3BGRL, SH3BGRL2,
SH3BGRL3, SH3BP1, SH3BP2, SH3BP4, SH3BP5, SH3BP5-AS1, SH3BP5L, SH3D19, SH3GL1, SH3GL2, SH3GL3, SH3GLB1, SH3GLB2, SH3KBP1, SH3PXD2A, SH3PXD2A-AS1, SH3PXD2B, SH3RF1, SH3RF2, SH3RF3, SH3TC1, SH3TC2, SH3TC2-DT, SH3YL1, SHANK1,
SHANK2, SHANK2-AS3, SHARPIN, SHB, SHBG, SHC1, SHC2, SHC3, SHC4, SHCBP1, SHCBP1L, SHD, SHE, SHF, SHFL, SHH, SHISA2, SHISA3, SHISA4, SHISA5, SHISA6, SHISA7, SHISA8, SHISA9, SHISAL1,
SHISAL2A, SHISAL2B, SHKBP1, SHLD1, SHLD2, SHLD2P1, SHLD3, SHMT1, SHMT2, SHOC1, SHOC2, SHOX2, SHPK, SHPRH, SHQ1, SHROOM1, SHROOM2, SHROOM3, SHROOM4, SHTN1, SI, SIAE, SIAH1, SIAH2, SIAH3,
SIDT1, SIDT2, SIGIRR, SIGLEC1, SIGLEC10, SIGLEC11, SIGLEC12, SIGLEC14, SIGLEC15, SIGLEC16, SIGLEC17P, SIGLEC5, SIGLEC6, SIGLEC7, SIGLEC8, SIGLEC9, SIGLECL1, SIGMAR1, SIK2, SIK3, SIKE1, SIL1, SIM1, SIM2, SIMC1,
SIN3A, SIN3B, SINHCAF, SINHCAFP3, SIPA1, SIPA1L1, SIPA1L1-AS1, SIPA1L2, SIPA1L3, SIRAL1, SIRAL2, SIRLNT, SIRPA, SIRPB1, SIRPB2, SIRPB3P, SIRPD, SIRPG, SIRT1, SIRT2, SIRT3, SIRT4, SIRT5, SIRT6, SIRT7,
SIT1, SIVA1, SIX1, SIX2, SIX3, SIX3-AS1, SIX4, SIX5, SIX6, SKA1, SKA2, SKA3, SKAP1, SKAP1-AS2, SKAP2, SKI, SKIC2, SKIC3, SKIC8, SKIDA1, SKIL, SKOR1, SKOR1-AS1, SKOR2, SKP1,
SKP1P5, SKP2, SLA, SLA2, SLAIN1, SLAIN2, SLAMF1, SLAMF6, SLAMF7, SLAMF8, SLAMF9, SLBP, SLC10A1, SLC10A3, SLC10A4, SLC10A5, SLC10A5P1, SLC10A6, SLC10A7, SLC11A1, SLC11A2, SLC12A1, SLC12A2, SLC12A2-DT, SLC12A3,
SLC12A4, SLC12A5, SLC12A5-AS1, SLC12A6, SLC12A7, SLC12A8, SLC12A9, SLC12A9-AS1, SLC13A2, SLC13A3, SLC13A4, SLC13A5, SLC14A1, SLC14A2, SLC15A1, SLC15A2, SLC15A3, SLC15A4, SLC15A5, SLC16A1, SLC16A10, SLC16A11, SLC16A12, SLC16A12-AS1, SLC16A13,
SLC16A14, SLC16A14P1, SLC16A2, SLC16A3, SLC16A4, SLC16A5, SLC16A6, SLC16A7, SLC16A8, SLC16A9, SLC17A1, SLC17A2, SLC17A3, SLC17A4, SLC17A5, SLC17A6, SLC17A6-DT, SLC17A7, SLC17A8, SLC17A9, SLC18A1, SLC18A2, SLC18A2-AS1, SLC18A3, SLC18B1,
SLC19A1, SLC19A2, SLC19A3, SLC19A4P, SLC1A1, SLC1A2, SLC1A2-AS1, SLC1A2-AS2, SLC1A3, SLC1A3-AS1, SLC1A4, SLC1A5, SLC1A6, SLC1A7, SLC20A1, SLC20A2, SLC22A1, SLC22A10, SLC22A11, SLC22A12, SLC22A14, SLC22A15, SLC22A16, SLC22A17, SLC22A2,
SLC22A20P, SLC22A23, SLC22A24, SLC22A3, SLC22A31, SLC22A4, SLC22A5, SLC22A6, SLC22A7, SLC22A8, SLC23A1, SLC23A2, SLC23A3, SLC24A1, SLC24A2, SLC24A3, SLC24A4, SLC24A5, SLC25A1, SLC25A10, SLC25A11, SLC25A12, SLC25A13, SLC25A14, SLC25A15,
SLC25A16, SLC25A17, SLC25A18, SLC25A18P1, SLC25A19, SLC25A1P5, SLC25A2, SLC25A20, SLC25A21, SLC25A21-AS1, SLC25A22, SLC25A23, SLC25A24, SLC25A25, SLC25A26, SLC25A27, SLC25A28, SLC25A29, SLC25A3, SLC25A30, SLC25A31, SLC25A32, SLC25A33, SLC25A34, SLC25A35,
SLC25A36, SLC25A37, SLC25A38, SLC25A39, SLC25A39P2, SLC25A3P1, SLC25A4, SLC25A40, SLC25A41, SLC25A42, SLC25A43, SLC25A44, SLC25A45, SLC25A46, SLC25A48, SLC25A48-AS1, SLC25A5, SLC25A5-AS1, SLC25A51, SLC25A51P2, SLC25A53, SLC25A5P1, SLC25A5P5, SLC25A6, SLC25A6P1,
SLC25A6P3, SLC26A1, SLC26A10P, SLC26A11, SLC26A2, SLC26A3, SLC26A4, SLC26A5, SLC26A5-AS1, SLC26A6, SLC26A7, SLC26A8, SLC26A9, SLC27A1, SLC27A2, SLC27A3, SLC27A4, SLC27A5, SLC27A6, SLC28A1, SLC28A2, SLC28A2-AS1, SLC28A3, SLC28A3-AS1, SLC29A1,
SLC29A2, SLC29A3, SLC29A4, SLC2A1, SLC2A1-DT, SLC2A10, SLC2A11, SLC2A12, SLC2A13, SLC2A14, SLC2A2, SLC2A3, SLC2A4, SLC2A4RG, SLC2A5, SLC2A6, SLC2A8, SLC2A9, SLC2A9-AS1, SLC30A1, SLC30A10, SLC30A2, SLC30A3, SLC30A4, SLC30A5,
SLC30A6, SLC30A6-DT, SLC30A6P1, SLC30A7, SLC30A8, SLC30A9, SLC31A1, SLC31A2, SLC32A1, SLC33A1, SLC33A2, SLC34A1, SLC34A2, SLC34A3, SLC35A1, SLC35A2, SLC35A3, SLC35A4, SLC35A5, SLC35B1, SLC35B2, SLC35B3, SLC35B4, SLC35C1, SLC35D1,
SLC35D2, SLC35D3, SLC35D4, SLC35E1, SLC35E2B, SLC35E3, SLC35E4, SLC35F1, SLC35F2, SLC35F3, SLC35F4, SLC35F5, SLC35F6, SLC35G1, SLC35G2, SLC35H1, SLC36A1, SLC36A2, SLC36A3, SLC36A4, SLC37A1, SLC37A2, SLC37A3, SLC37A4, SLC38A1,
SLC38A10, SLC38A11, SLC38A12, SLC38A2, SLC38A2-AS1, SLC38A3, SLC38A4, SLC38A4-AS1, SLC38A5, SLC38A6, SLC38A7, SLC38A8, SLC38A9, SLC39A1, SLC39A10, SLC39A11, SLC39A12, SLC39A12-AS1, SLC39A13, SLC39A13-AS1, SLC39A14, SLC39A2, SLC39A3, SLC39A4, SLC39A5,
SLC39A6, SLC39A7, SLC39A8, SLC39A9, SLC3A1, SLC3A2, SLC40A1, SLC41A1, SLC41A2, SLC41A3, SLC41A3-AS1, SLC43A1, SLC43A2, SLC43A3, SLC44A1, SLC44A2, SLC44A3, SLC44A3-AS1, SLC44A4, SLC45A1, SLC45A2, SLC45A3, SLC45A4, SLC45A4-AS1, SLC46A1,
SLC46A2, SLC46A3, SLC47A1, SLC47A1P1, SLC47A2, SLC48A1, SLC49A3, SLC49A4, SLC4A1, SLC4A10, SLC4A11, SLC4A1AP, SLC4A2, SLC4A3, SLC4A4, SLC4A5, SLC4A7, SLC4A8, SLC4A8-AS1, SLC4A9, SLC50A1, SLC51A, SLC51B, SLC52A1, SLC52A2,
SLC52A3, SLC5A1, SLC5A10, SLC5A11, SLC5A12, SLC5A2, SLC5A3, SLC5A4, SLC5A4-AS1, SLC5A4P1, SLC5A5, SLC5A6, SLC5A7, SLC5A8, SLC5A9, SLC60A1, SLC60A2, SLC60A2-DT, SLC60A2P1, SLC61A1, SLC66A1, SLC66A1LP, SLC66A2, SLC66A2P2, SLC66A3,
SLC67A1, SLC67A1-AS, SLC67A2, SLC68A1, SLC6A1, SLC6A1-AS1, SLC6A11, SLC6A12, SLC6A12-AS1, SLC6A13, SLC6A14P3, SLC6A15, SLC6A16, SLC6A17, SLC6A17-AS1, SLC6A19, SLC6A2, SLC6A20, SLC6A3, SLC6A4, SLC6A6, SLC6A7, SLC6A8, SLC6A9, SLC71A1,
SLC71A2, SLC71A3P, SLC75A1, SLC7A1, SLC7A10, SLC7A11, SLC7A11-AS1, SLC7A14, SLC7A2, SLC7A2-IT1, SLC7A3, SLC7A4, SLC7A5, SLC7A5-AS1, SLC7A5P1, SLC7A6, SLC7A6OS, SLC7A7, SLC7A8, SLC7A9, SLC8A1, SLC8A2, SLC8A3, SLC8B1, SLC9A1,
SLC9A2, SLC9A3, SLC9A3-OT1, SLC9A3P2, SLC9A3P3, SLC9A4, SLC9A5, SLC9A6, SLC9A7, SLC9A7P1, SLC9A8, SLC9A9, SLC9B1, SLC9B2, SLC9C1, SLC9C2, SLC9D1, SLCO1A2, SLCO1B3, SLCO1C1, SLCO2A1, SLCO2B1, SLCO3A1, SLCO4A1, SLCO4A1-AS1,
SLCO4C1, SLCO5A1, SLCO5A1-AS1, SLCO6A1, SLEAR, SLF1, SLF2, SLFN11, SLFN12, SLFN12L, SLFN13, SLFN14, SLFN5, SLFNL1, SLFNL1-AS1, SLIRP, SLIRP-OT1, SLIT1, SLIT1-AS1, SLIT2, SLIT2-IT1, SLIT3, SLITRK1, SLITRK3, SLITRK4,
SLITRK5, SLITRK6, SLK, SLMAP, SLN, SLPI, SLTM, SLU7, SLURP1, SLX4, SLX4IP, SLX9, SMAD1, SMAD1-AS1, SMAD1-AS2, SMAD2, SMAD3, SMAD3-AS1, SMAD4, SMAD5, SMAD5-AS1, SMAD6, SMAD7, SMAD9, SMAGP,
SMAP1, SMAP2, SMARCA1, SMARCA2, SMARCA4, SMARCA5, SMARCAD1, SMARCAD1-DT, SMARCAL1, SMARCB1, SMARCC1, SMARCC2, SMARCD1, SMARCD2, SMARCD3, SMARCE1, SMARCE1P1, SMARCE1P2, SMARCE1P3, SMARCE1P5, SMASR, SMBD1P, SMC1A, SMC1B, SMC2,
SMC3, SMC4, SMC5, SMC6, SMCHD1, SMCO1, SMCO2, SMCO3, SMCO4, SMCP, SMCR2, SMCR5, SMCR8, SMDT1, SMG1, SMG1P1, SMG1P3, SMG1P4, SMG1P5, SMG1P7, SMG5, SMG6, SMG7, SMG7-AS1, SMG8,
SMG9, SMIM1, SMIM10, SMIM10L1, SMIM10L2A, SMIM10L2B, SMIM11P2, SMIM12, SMIM13, SMIM14, SMIM14-DT, SMIM15, SMIM18, SMIM19, SMIM2-AS1, SMIM20, SMIM22, SMIM23, SMIM24, SMIM26, SMIM28, SMIM29, SMIM29-AS1, SMIM3, SMIM30,
SMIM31, SMIM32, SMIM33, SMIM35, SMIM36, SMIM43, SMIM45, SMIM47, SMIM5, SMIM7, SMIM9, SMKR1, SMLR1, SMNDC1, SMNP, SMO, SMOC1, SMOC2, SMOX, SMPD1, SMPD2, SMPD3, SMPD4, SMPD4BP, SMPD4P1,
SMPDL3A, SMPDL3B, SMPX, SMR3B, SMS, SMTN, SMTNL1, SMTNL2, SMU1, SMUG1, SMUG1-AS1, SMURF1, SMURF2, SMYD1, SMYD2, SMYD3, SMYD3-AS1, SMYD4, SMYD5, SNAI1, SNAI2, SNAI3, SNAI3-AS1, SNAP23, SNAP25,
SNAP25-AS1, SNAP29, SNAP47, SNAP91, SNAPC1, SNAPC2, SNAPC3, SNAPC4, SNAPC5, SNAPC5P1, SNAPIN, SNCA, SNCA-AS1, SNCAIP, SNCAIP-AS2, SNCAIP-AS3, SNCB, SNCG, SND1, SNED1, SNF8, SNHG1, SNHG10, SNHG11, SNHG12,
SNHG15, SNHG16, SNHG17, SNHG18, SNHG19, SNHG20, SNHG21, SNHG25, SNHG26, SNHG28, SNHG29, SNHG3, SNHG31, SNHG32, SNHG33, SNHG4, SNHG5, SNHG7, SNHG8, SNIP1, SNN, SNORA1, SNORA10B, SNORA11B, SNORA13,
SNORA14A, SNORA14B, SNORA15B-1, SNORA16A, SNORA16B, SNORA17A, SNORA17B, SNORA18, SNORA1B, SNORA20, SNORA21, SNORA21B, SNORA22, SNORA22B, SNORA23, SNORA24, SNORA24B, SNORA25, SNORA25B, SNORA26, SNORA28, SNORA29, SNORA2A, SNORA2B, SNORA2C,
SNORA30B, SNORA31, SNORA31B, SNORA33, SNORA35, SNORA35B, SNORA36A, SNORA37, SNORA38, SNORA38B, SNORA3A, SNORA3C, SNORA4, SNORA40, SNORA40B, SNORA40C, SNORA41B, SNORA44, SNORA47, SNORA48, SNORA48B, SNORA49, SNORA50A, SNORA50C, SNORA50D,
SNORA52, SNORA53, SNORA54, SNORA56, SNORA57, SNORA58B, SNORA59A, SNORA5A, SNORA5B, SNORA5C, SNORA6, SNORA60, SNORA61, SNORA62, SNORA63, SNORA63B, SNORA63D, SNORA64, SNORA65, SNORA66, SNORA67, SNORA68, SNORA68B, SNORA70, SNORA70C,
SNORA70D, SNORA70E, SNORA70F, SNORA70I, SNORA70J, SNORA71A, SNORA71D, SNORA71E, SNORA72, SNORA73, SNORA73A, SNORA73B, SNORA74, SNORA74C-1, SNORA74C-2, SNORA75, SNORA75B, SNORA77, SNORA77B, SNORA78, SNORA79, SNORA7A, SNORA8, SNORA80A, SNORA80B,
SNORA80C, SNORA80D, SNORA80E, SNORA81, SNORA84, SNORA9, SNORA9B, SNORC, SNORD10, SNORD100, SNORD101, SNORD102, SNORD104, SNORD105, SNORD105B, SNORD107, SNORD108, SNORD109A, SNORD109B, SNORD110, SNORD113-1, SNORD113-3, SNORD113-5, SNORD113-8, SNORD114-1,
SNORD114-10, SNORD114-14, SNORD114-15, SNORD114-16, SNORD114-20, SNORD114-21, SNORD114-22, SNORD114-25, SNORD114-26, SNORD114-5, SNORD114-6, SNORD114-9, SNORD115-1, SNORD115-10, SNORD115-11, SNORD115-13, SNORD115-14, SNORD115-16, SNORD115-20, SNORD115-21, SNORD115-22, SNORD115-23, SNORD115-25, SNORD115-26, SNORD115-27,
SNORD115-31, SNORD115-32, SNORD115-33, SNORD115-35, SNORD115-36, SNORD115-39, SNORD115-6, SNORD115-7, SNORD115-8, SNORD115-9, SNORD116-1, SNORD116-12, SNORD116-14, SNORD116-15, SNORD116-17, SNORD116-19, SNORD116-20, SNORD116-24, SNORD116-25, SNORD116-27, SNORD116-28, SNORD116-3, SNORD116-4, SNORD116-6, SNORD116-9,
SNORD117, SNORD118, SNORD11B, SNORD12, SNORD121A, SNORD124, SNORD125, SNORD127, SNORD12B, SNORD12C, SNORD13, SNORD13P1, SNORD13P3, SNORD14, SNORD14A, SNORD14B, SNORD14C, SNORD14D, SNORD14E, SNORD15A, SNORD15B, SNORD16, SNORD17, SNORD18A, SNORD18B,
SNORD18C, SNORD19, SNORD19C, SNORD1A, SNORD1C, SNORD2, SNORD20, SNORD21, SNORD23, SNORD24, SNORD25, SNORD26, SNORD27, SNORD28, SNORD29, SNORD30, SNORD32A, SNORD32B, SNORD33, SNORD34, SNORD35A, SNORD35B, SNORD36A, SNORD36B, SNORD36C,
SNORD37, SNORD38A, SNORD38B, SNORD38C, SNORD38D, SNORD3E, SNORD3H, SNORD3J, SNORD3P1, SNORD41, SNORD42A, SNORD42B, SNORD43, SNORD45A, SNORD45C, SNORD46, SNORD48, SNORD49A, SNORD4A, SNORD4B, SNORD5, SNORD50B, SNORD51, SNORD52, SNORD53,
SNORD53B, SNORD54, SNORD55, SNORD56, SNORD56B, SNORD57, SNORD58A, SNORD58B, SNORD59A, SNORD6, SNORD60, SNORD61, SNORD63, SNORD63B, SNORD64, SNORD65, SNORD66, SNORD67, SNORD69, SNORD70, SNORD70B, SNORD71, SNORD72, SNORD73B, SNORD74B,
SNORD8, SNORD82, SNORD83A, SNORD83B, SNORD84, SNORD86, SNORD88A, SNORD88B, SNORD88C, SNORD89, SNORD9, SNORD90, SNORD92, SNORD94, SNORD95, SNORD96A, SNORD96B, SNORD97, SNORD98, snoZ196, SNPH, SNRK, SNRNP200, SNRNP25, SNRNP27,
SNRNP35, SNRNP40, SNRNP48, SNRNP70, SNRPA, SNRPA1, SNRPA1-DT, SNRPB, SNRPB2, SNRPBP1, SNRPC, SNRPCP11, SNRPCP9, SNRPD1, SNRPD2, SNRPD3, SNRPE, SNRPEP8, SNRPF-DT, SNRPFP4, SNRPG, SNRPGP14, SNRPGP16, SNRPGP19, SNRPGP8,
SNRPN, SNTA1, SNTB1, SNTB1-AS2, SNTB2, SNTG1, SNTG2, SNTG2-AS1, SNTN, SNU13, SNUPN, SNURF, SNW1, SNX1, SNX10, SNX10-AS1, SNX11, SNX12, SNX13, SNX14, SNX15, SNX16, SNX17, SNX18, SNX18P2,
SNX18P27, SNX19, SNX19P4, SNX2, SNX20, SNX21, SNX22, SNX24, SNX25, SNX25P1, SNX27, SNX29, SNX29P2, SNX2P1, SNX2P2, SNX3, SNX30, SNX30-DT, SNX31, SNX32, SNX33, SNX3P1X, SNX3P1Y, SNX4, SNX5,
SNX6, SNX7, SNX8, SNX9, SNX9-AS1, SOAT1, SOAT2, SOBP, SOCS1, SOCS2, SOCS2-AS1, SOCS3, SOCS3-DT, SOCS4, SOCS5, SOCS5P1, SOCS5P3, SOCS5P5, SOCS6, SOCS7, SOD1, SOD1P1, SOD1P2, SOD1P3, SOD2,
SOD2P1, SOD3, SOFU1, SOHLH1, SOHLH2, SON, SORBS1, SORBS2, SORBS2-AS1, SORBS3, SORCS1, SORCS2, SORCS3, SORCS3-AS1, SORD, SORD2P, SORL1, SORL1-AS1, SORT1, SOS1, SOS2, SOST, SOSTDC1, SOWAHA, SOWAHB,
SOWAHC, SOWAHD, SOX1, SOX1-OT, SOX10, SOX11, SOX12, SOX13, SOX14, SOX15, SOX17, SOX18, SOX2, SOX2-OT, SOX21, SOX21-AS1, SOX3, SOX30, SOX5, SOX5-AS1, SOX6, SOX7, SOX7-AS1, SOX8, SOX9,
SOX9-AS1, SP1, SP100, SP110, SP140, SP140L, SP2, SP3, SP4, SP5, SP7, SP8, SP9, SPA17, SPAAR, SPACA1, SPACA3, SPACA4, SPACA5, SPACA6, SPACA7, SPACA7BP, SPACA9, SPACDR, SPAG1,
SPAG16, SPAG17, SPAG4, SPAG5, SPAG6, SPAG7, SPAG8, SPAG9, SPAM1, SPANXB1, SPARC, SPARCL1, SPART, SPART-AS1, SPAST, SPATA1, SPATA12, SPATA13, SPATA13-AS1, SPATA16, SPATA17, SPATA17-AS1, SPATA18, SPATA2, SPATA20,
SPATA21, SPATA22, SPATA24, SPATA25, SPATA2L, SPATA3, SPATA3-AS1, SPATA31A1, SPATA31A6, SPATA31D5P, SPATA31F1, SPATA31F3, SPATA31G1, SPATA31J1, SPATA32, SPATA33, SPATA4, SPATA41, SPATA42, SPATA6, SPATA6L, SPATA7, SPATA8-AS1, SPATC1, SPATC1L,
SPATS1, SPATS2, SPATS2L, SPC24, SPC25, SPCS1, SPCS2, SPCS2P1, SPCS3, SPCS3-AS1, SPDEF, SPDL1, SPDYA, SPDYC, SPDYE16, SPDYE4, SPDYE5, SPECC1, SPECC1-DT, SPECC1L, SPECC1L-ADORA2A, SPECC1P2, SPEF1, SPEF2, SPEG,
SPEM1, SPEM2, SPEM3, SPEN, SPEN-AS1, SPESP1, SPG11, SPG21, SPHAR, SPHK1, SPHK2, SPHKAP, SPI1, SPIB, SPICE1, SPICP4, SPICP5, SPIDR, SPIN1, SPIN2A, SPIN2B, SPIN3, SPIN4, SPINDOC, SPINK1,
SPINK13, SPINK14, SPINK2, SPINK5, SPINK6, SPINK7, SPINK8, SPINK9, SPINT1, SPINT1-AS1, SPINT2, SPINT4, SPIRE1, SPIRE2, SPMAP2, SPMAP2L, SPMIP11, SPMIP2, SPMIP3, SPMIP4, SPMIP6, SPMIP7, SPMIP8, SPMIP9, SPN,
SPNS1, SPNS2, SPNS3, SPO11, SPOCD1, SPOCK1, SPOCK2, SPOCK3, SPON1, SPON2, SPOP, SPOPL, SPOUT1, SPP1, SPP2, SPPL2A, SPPL2B, SPPL2C, SPPL3, SPPL3P1, SPR, SPRED1, SPRED2, SPRED3, SPRING1,
SPRR1A, SPRR1B, SPRR2A, SPRR2B, SPRR2D, SPRR2E, SPRR2G, SPRR3, SPRR4, SPRTN, SPRY1, SPRY2, SPRY3, SPRY4, SPRYD3, SPRYD4, SPRYD7, SPSB1, SPSB3, SPSB4, SPTA1, SPTAN1, SPTB, SPTBN1, SPTBN2,
SPTBN4, SPTBN5, SPTLC1, SPTLC1P1, SPTLC1P4, SPTLC1P5, SPTLC2, SPTLC3, SPTSSA, SPTSSB, SPTY2D1, SPX, SPZ1, SQLE, SQLE-DT, SQOR, SQSTM1, SQSTM1P1, SRA1, SRARP, SRBD1, SRC, SRCAP, SRCAP-AS1, SRCIN1,
SRD5A1, SRD5A3, SRD5A3-AS1, SREBF1, SREBF2, SREK1, SREK1IP1, SRF, SRFBP1, SRGAP1, SRGAP2, SRGAP2B, SRGAP2C, SRGAP3, SRGAP3-AS3, SRGAP3-AS4, SRGN, SRI, SRI-AS1, SRL, SRM, SRMS, SRP14, SRP14-DT, SRP14P2,
SRP19, SRP54, SRP68, SRP68P1, SRP68P3, SRP72, SRP72P1, SRP72P2, SRP9, SRPK1, SRPK2, SRPK2P1, SRPRA, SRPRB, SRPX, SRR, SRRD, SRRM1, SRRM1P1, SRRM2, SRRM2-AS1, SRRM3, SRRM4, SRRM4-AS1, SRRM5,
SRRT, SRSF1, SRSF10, SRSF11, SRSF12, SRSF2, SRSF2P1, SRSF3, SRSF4, SRSF5, SRSF6, SRSF7, SRSF8, SRSF8CP, SRSF9, SRXN1, SS18, SS18L1, SS18L2, SS18L2P2, SSB, SSBL5P, SSBP1, SSBP2, SSBP3,
SSBP3-AS1, SSBP3P3, SSBP3P4, SSBP3P5, SSBP3P6, SSBP4, SSC4D, SSC5D, SSH1, SSH2, SSH3, SSMEM1, SSNA1, SSPN, SSPN-AS1, SSPOP, SSR1, SSR2, SSR3, SSR4, SSR4P1, SSRP1, SST, SSTR1, SSTR2,
SSTR3, SSTR4, SSTR5, SSTR5-AS1, SSU72, SSU72-AS1, SSU72L6, SSUH2, SSX20P, SSX2IP, SSX5, ST13, ST13P12, ST13P15, ST13P17, ST13P19, ST14, ST18, ST18-AS3, ST20, ST20-MTHFS, ST3GAL1, ST3GAL2, ST3GAL3, ST3GAL3-AS1,
ST3GAL4, ST3GAL5, ST3GAL6, ST6GAL1, ST6GAL2, ST6GALNAC1, ST6GALNAC2, ST6GALNAC2P1, ST6GALNAC3, ST6GALNAC4, ST6GALNAC4P1, ST6GALNAC5, ST6GALNAC6, ST6GALNAC6-1, ST7-AS1, ST7-AS2, ST7-OT4, ST7L, ST8SIA1, ST8SIA2, ST8SIA3, ST8SIA4, ST8SIA5, ST8SIA5-DT, ST8SIA6,
ST8SIA6-AS1, STAB1, STAB2, STAC, STAC2, STAC3, STAG1, STAG1-DT, STAG2, STAG3, STAG3L1, STAG3L3, STAG3L4, STAG3L5P, STAM, STAM-DT, STAM2, STAMBP, STAMBPL1, STAP1, STAP2, STAR, STARD10, STARD13, STARD13-AS,
STARD3, STARD3NL, STARD4, STARD4-AS1, STARD5, STARD6, STARD7, STARD8, STARD9, STAT1, STAT2, STAT3, STAT4, STAT4-AS1, STAT5A, STAT5B, STAT6, STATH, STAU1, STAU2, STBD1, STC1, STC2, STEAP1, STEAP1B-AS1,
STEAP2, STEAP2-AS1, STEAP3, STEAP4, STEEP1, STH, STIL, STIM1, STIM1-AS1, STIM2, STIM2-AS1, STIMATE, STIMATE-MUSTN1, STING1, STIP1, STK10, STK11, STK11IP, STK16, STK17A, STK17B, STK24, STK25, STK26, STK3,
STK31, STK32A, STK32B, STK32C, STK33, STK33P1, STK35, STK36, STK38, STK38L, STK39, STK4, STK4-DT, STK40, STKLD1, STMN1, STMN2, STMN3, STMN4, STMND1, STMP1, STN1, STOM, STOML1, STOML2,
STOML3, STON1, STON1-GTF2A1L, STON2, STOX1, STOX2, STPG1, STPG2, STPG2-AS1, STPG3, STPG3-AS1, STPG4, STRA6, STRA8, STRADA, STRADB, STRAP, STRBP, STRIP1, STRIP2, STRIT1, STRN, STRN3, STRN4, STS,
STSP1, STT3A, STT3A-AS1, STT3B, STUB1, STUB1-DT, STUM, STX10, STX11, STX12, STX16, STX16-NPEPL1, STX17, STX18, STX18-AS1, STX18-IT1, STX18P1, STX19, STX1A, STX1B, STX2, STX3, STX4, STX5, STX5-DT,
STX6, STX7, STX8, STXBP1, STXBP2, STXBP3, STXBP4, STXBP5, STXBP5-AS1, STXBP5L, STXBP6, STYK1, STYX, STYXL1, STYXL2, SUB1, SUCLA2, SUCLA2-AS1, SUCLA2P2, SUCLG1, SUCLG2, SUCLG2-DT, SUCNR1, SUCO, SUDS3,
SUFU, SUGCT, SUGCT-AS1, SUGP1, SUGP2, SUGT1, SUGT1-DT, SUGT1P1, SUGT1P3, SUGT1P4-STRA6LP, SUGT1P4-STRA6LP-CCDC180, SULF1, SULF2, SULT1A1, SULT1A2, SULT1B1, SULT1C2, SULT1C3, SULT1C4, SULT1C5P, SULT1E1, SULT2A1, SULT2B1, SULT4A1, SULT6B1,
SUMF2, SUMO1, SUMO2, SUMO2P12, SUMO2P13, SUMO2P14, SUMO2P15, SUMO2P16, SUMO2P5, SUMO3, SUMO4, SUN1, SUN2, SUN3, SUN5, SUOX, SUPT16H, SUPT20H, SUPT3H, SUPT4H1, SUPT5H, SUPT6H, SUPT7L, SUPV3L1, SURF1,
SURF2, SURF4, SURF6, SUSD1, SUSD2, SUSD3, SUSD4, SUSD5, SUSD6, SUV39H1, SUV39H2, SUZ12, SV2A, SV2B, SV2C, SVBP, SVEP1, SVIL, SVIL-AS1, SVIP, SVOP, SVOPL, SWAP70, SWI5, SWSAP1,
SWT1, SYAP1, SYBU, SYCE1, SYCE1L, SYCE2, SYCE3, SYCN, SYCP1, SYCP2, SYCP2L, SYCP3, SYDE1, SYDE2, SYF2, SYF2P2, SYK, SYMPK, SYN1, SYN2, SYN3, SYNC, SYNCRIP, SYNCRIPP1, SYNDIG1,
SYNDIG1L, SYNE1, SYNE1-AS1, SYNE2, SYNE3, SYNE3-AS1, SYNE4, SYNGAP1, SYNGR1, SYNGR2, SYNGR3, SYNGR4, SYNJ1, SYNJ2, SYNJ2BP, SYNJ2BP-COX16, SYNM, SYNPO, SYNPO2, SYNPO2L, SYNPO2L-AS1, SYNPR, SYNRG, SYP, SYPL1,
SYPL1P2, SYPL2, SYS1, SYS1-DBNDD2, SYSRN, SYT1, SYT10, SYT11, SYT12, SYT13, SYT14, SYT15B, SYT16, SYT17, SYT2, SYT3, SYT4, SYT5, SYT6, SYT7, SYT8, SYT9, SYT9-AS1, SYTL1, SYTL2,
SYTL3, SYTL4, SYVN1, SZRD1, SZT2, SZT2-AS1, TAAR2, TAAR3P, TAAR5, TAAR6, TAAR7P, TAAR9, TAB1, TAB2, TAB2-AS1, TAB3, TAC1, TAC3, TAC4, TACC1, TACC2, TACC3, TACO1, TACR1, TACR1-AS1,
TACR2, TACR3, TACSTD2, TADA1, TADA2A, TADA2B, TADA3, TAF1, TAF10, TAF11, TAF12, TAF13, TAF15, TAF1A, TAF1A-AS1, TAF1B, TAF1C, TAF1D, TAF2, TAF3, TAF4, TAF4B, TAF5, TAF5L, TAF5LP1,
TAF6, TAF6L, TAF7, TAF7L, TAF8, TAF9, TAF9B, TAF9BP2, TAFA1, TAFA2, TAFA4, TAFA5, TAFA5-AS1, TAFAZZIN, TAGAP, TAGAP-AS1, TAGLN, TAGLN2, TAGLN3, TAL1, TALDO1, TAMALIN, TAMM41, TANAR, TANC1,
TANC2, TANGO2, TANGO6, TANK, TAOK1, TAOK2, TAOK3, TAP1, TAP2, TAPBP, TAPBPL, TAPT1, TAPT1-AS1, TARBP1, TARBP2, TARDBP, TARDBPP2, TARID, TARM1, TARS1, TARS2, TARS3, TAS1R1, TAS1R2, TAS1R3,
TAS2R1, TAS2R12P, TAS2R16, TAS2R19, TAS2R2, TAS2R20, TAS2R38, TAS2R4, TAS2R41, TAS2R42, TAS2R50, TAS2R60, TAS2R62P, TAS2R6P, TAS2R7, TAS2R8, TASL, TASOR, TASOR2, TASP1, TAT, TAT-AS1, TATDN1, TATDN1P1, TATDN2,
TATDN3, TAX1BP1, TAX1BP1-AS1, TAX1BP3, TBATA, TBC1D1, TBC1D10A, TBC1D10B, TBC1D10C, TBC1D12, TBC1D13, TBC1D14, TBC1D15, TBC1D16, TBC1D17, TBC1D19, TBC1D2, TBC1D20, TBC1D21, TBC1D22A, TBC1D22A-AS1, TBC1D22B, TBC1D23, TBC1D24, TBC1D25,
TBC1D26, TBC1D28, TBC1D29P, TBC1D2B, TBC1D30, TBC1D31, TBC1D32, TBC1D3H, TBC1D3P1, TBC1D3P1-DHX40P1, TBC1D3P2, TBC1D3P5, TBC1D3P6, TBC1D3P7, TBC1D4, TBC1D5, TBC1D8, TBC1D8-AS1, TBC1D8B, TBC1D9, TBC1D9B, TBCA, TBCB, TBCC, TBCCD1,
TBCD, TBCEL, TBCK, TBILA, TBK1, TBKBP1, TBL1X, TBL1XR1, TBL1Y, TBL2, TBL3, TBP, TBPL1, TBPL2, TBR1, TBX1, TBX10, TBX15, TBX18, TBX18-AS1, TBX19, TBX2, TBX20, TBX21, TBX3,
TBX4, TBX5, TBX5-AS1, TBX6, TBXA2R, TBXAS1, TBXT, TC2N, TCAF1, TCAF2, TCAIM, TCAM1P, TCAP, TCEA1, TCEA1P4, TCEA2, TCEA3, TCEAL1, TCEAL2, TCEAL3, TCEAL4, TCEAL7, TCEAL8, TCEAL9, TCEANC,
TCEANC2, TCERG1, TCERG1L, TCF12, TCF15, TCF19, TCF20, TCF23, TCF24, TCF25, TCF3, TCF4, TCF7, TCF7L1, TCF7L1-IT1, TCF7L2, TCFL5, TCHH, TCHHL1, TCHP, TCIM, TCIRG1, TCL1A, TCL1B, TCN1,
TCN2, TCOF1, TCP1, TCP10L, TCP10L3, TCP11, TCP11L1, TCP11L2, TCP11X3P, TCP1P2, TCP1P3, TCTA, TCTN1, TCTN2, TCTN3, TDG, TDH, TDH-AS1, TDO2, TDP1, TDP2, TDRD1, TDRD10, TDRD12, TDRD15,
TDRD3, TDRD5, TDRD6, TDRD6-AS1, TDRD7, TDRD9, TDRG1, TDRKH, TDRKH-AS1, TDRP, TEAD1, TEAD1-AS1, TEAD2, TEAD3, TEAD4, TEC, TECPR1, TECPR2, TECR, TECRL, TECTA, TECTB, TEDC1, TEDC2, TEDC2-AS1,
TEDDM1, TEF, TEFM, TEK, TEKT1, TEKT2, TEKT3, TEKT4, TEKT4P2, TEKT4P3, TEKT5, TEKTIP1, TEKTL1, TELO2, Telomerase-vert, TEMN3-AS1, TEN1, TEN1-CDK3, TENM2, TENM3, TENM4, TENM4-AS1, TENT2, TENT4A, TENT4B,
TENT5A, TENT5B, TENT5C, TENT5C-DT, TENT5D, TEP1, TEPSIN, TERB1, TERB2, TERC, TERF1, TERF2, TERLR1, TERT, TES, TESC, TESK1, TESK2, TESMIN, TESPA1, TET1, TET2, TET3, TEX10, TEX101,
TEX11, TEX12, TEX13A, TEX13C, TEX13D, TEX14, TEX14BP, TEX15, TEX19, TEX2, TEX22, TEX26, TEX26-AS1, TEX26-AS2, TEX261, TEX264, TEX29, TEX30, TEX35, TEX36, TEX36-AS1, TEX38, TEX41, TEX44, TEX47,
TEX48, TEX50, TEX51, TEX52, TEX53, TEX55, TEX56P, TEX9, TF, TFAM, TFAP2A, TFAP2B, TFAP2C, TFAP2E, TFAP2E-AS1, TFAP4, TFB1M, TFB2M, TFB2MP1, TFCP2, TFCP2L1, TFDP1, TFDP2, TFDP3, TFE3,
TFEB, TFEC, TFF1, TFF3, TFG, TFIP11, TFIP11-DT, TFPI, TFPI2, TFPT, TFR2, TFRC, TG, TGDS, TGFA, TGFB1, TGFB1I1, TGFB2, TGFB2-OT1, TGFB3, TGFBI, TGFBR1, TGFBR2, TGFBR3, TGFBR3L,
TGFBRAP1, TGIF1, TGIF2, TGIF2-RAB5IF, TGILR, TGM1, TGM2, TGM3, TGM4, TGM5, TGM7, TGOLN2, TGS1, TH, TH2LCRR, THADA, THAP1, THAP10, THAP11, THAP12, THAP12P3, THAP12P5, THAP12P8, THAP2, THAP3,
THAP3P1, THAP4, THAP5, THAP6, THAP7, THAP7-AS1, THAP8, THAP9, THAP9-AS1, THBD, THBS1, THBS2, THBS3, THBS3-AS1, THBS4, THBS4-AS1, THEM4, THEM5, THEM6, THEMIS, THEMIS2, THG1L, THNSL1, THNSL2, THOC1,
THOC2, THOC3, THOC5, THOC6, THOC7, THOC7-AS1, THOP1, THPO, THRA, THRAP3, THRAP3P1, THRAP3P3, THRB, THRIL, THSD1, THSD4, THSD4-AS1, THSD7A, THSD7B, THTPA, THUMPD1, THUMPD2, THUMPD3, THUMPD3-AS1, THY1,
THYN1, TIA1, TIAF1, TIAL1, TIAL1P1, TIALD, TIAM1, TIAM1-AS1, TIAM2, TICAM1, TICAM2, TICRR, TIE1, TIFA, TIFAB, TIFAB-AS1, TIGAR, TIGD1, TIGD2, TIGD3, TIGD4, TIGD5, TIGD6, TIGD7, TIGIT,
TILRLS, TIMCC, TIMD4, TIMELESS, TIMM10, TIMM10B, TIMM13, TIMM17A, TIMM17B, TIMM21, TIMM22, TIMM23, TIMM23B, TIMM29, TIMM44, TIMM50, TIMM8A, TIMM8B, TIMM9, TIMMDC1, TIMP1, TIMP2, TIMP3, TIMP4, TINAG,
TINAGL1, TINCR, TINF2, TIPARP, TIPE1, TIPE2, TIPE3, TIPIN, TIPRL, TIRAP, TIRAP-AS1, TJAP1, TJP1, TJP2, TJP3, TK1, TK2, TKFC, TKT, TKTL1, TKTL2, TLCD1, TLCD2, TLCD3A, TLCD3B,
TLCD4, TLCD4-RWDD3, TLCD5, TLDC2, TLE1, TLE1-DT, TLE2, TLE3, TLE4, TLE5, TLE6, TLE7, TLK1, TLK2, TLK2P1, TLK2P2, TLL1, TLL2, TLN1, TLN2, TLN2-AS2, TLNRD1, TLR1, TLR10, TLR2,
TLR3, TLR4, TLR5, TLR6, TLR7, TLR8, TLR8-AS1, TLR9, TLX1, TLX1NB, TLX2, TLX3, TM2D1, TM2D2, TM2D3, TM4SF1, TM4SF1-AS1, TM4SF18, TM4SF18-AS1, TM4SF19, TM4SF19-AS1, TM4SF20, TM4SF4, TM4SF5, TM6SF1,
TM6SF2, TM7SF2, TM7SF3, TM9SF1, TM9SF2, TM9SF3, TM9SF4, TMA16, TMA7, TMA7B, TMBIM1, TMBIM4, TMBIM6, TMBIM7P, TMC1, TMC2, TMC3, TMC4, TMC5, TMC6, TMC7, TMC8, TMCC1, TMCC1-DT, TMCC2,
TMCC3, TMCO1, TMCO2, TMCO4, TMCO5A, TMCO6, TMED1, TMED10, TMED2, TMED3, TMED4, TMED5, TMED6, TMED7, TMED7-TICAM2, TMED8, TMED9, TMEFF1, TMEFF2, TMEM100, TMEM101, TMEM102, TMEM105, TMEM106A, TMEM106B,
TMEM106C, TMEM107, TMEM108, TMEM109, TMEM109-DT, TMEM11, TMEM11-DT, TMEM114, TMEM115, TMEM116, TMEM117, TMEM119, TMEM120A, TMEM120B, TMEM121, TMEM121B, TMEM123, TMEM123-DT, TMEM125, TMEM126A, TMEM126B, TMEM127, TMEM128, TMEM129, TMEM130,
TMEM131, TMEM131L, TMEM132A, TMEM132B, TMEM132C, TMEM132D, TMEM132D-AS1, TMEM132D-AS2, TMEM132E, TMEM132E-DT, TMEM134, TMEM135, TMEM138, TMEM139, TMEM140, TMEM141, TMEM143, TMEM144, TMEM145, TMEM147, TMEM147-AS1, TMEM14A, TMEM14B, TMEM14B-DT, TMEM14C
